# oncostatin-M receptor binding

Organism: Rattus norvegicus
Source: Gene Ontology annotations
Aspect: molecular function
Evidence codes: IEA electronic annotation; ISO sequence orthology

Binding to an oncostatin-M receptor.

Genes annotated directly (2):
- Il31 (interleukin 31): enables, ISO
- Osm (oncostatin M): enables, IEA; ISO

Identifier: GO:0005147
Parent terms: is a cytokine receptor binding
